Organism: Xenopus laevis
Source: Gene Ontology annotations
Aspect: biological process
Evidence codes: ISS sequence or structural similarity

Genes annotated directly (1):
- lyset.L (lysosomal enzyme trafficking factor L homeolog): acts upstream of or within, ISS

Further genes annotated to more specific terms (23):
ankrd13a.L, ankrd13a.S, ankrd13b.L, ankrd13b.S, atp13a2.L, cnst.L, cnst.S, dnajc13.L, dnajc13.S, fmr1.L, fmr1.S, hip1.L, map2k1.L, map2k1.S, mtmr4.L, pgap1.L, rab3d.L, rab3d.S, scamp5.2.L, scamp5.2.S, stxbp1.L, stxbp1.S, syt7.L

GO term: regulation of vesicle-mediated transport
Any process that modulates the rate, frequency, or extent of vesicle-mediated transport, the directed movement of substances, either within a vesicle or in the vesicle membrane, into, out of or within a cell.
Identifier: GO:0060627
Parent terms: is a regulation of cellular process; is a regulation of transport
Regulates: regulates vesicle-mediated transport
Child terms with annotated genes: regulation of exocytosis (10); regulation of Golgi to plasma membrane protein transport (2); regulation of receptor-mediated endocytosis (7); regulation of ER to Golgi vesicle-mediated transport (1); regulation of early endosome to late endosome transport (4); regulation of endocytic recycling (1)
